Organism: Homo sapiens
Source: CellMarker 2.0
Tissue: Brain
Condition: Lung Cancer

Marker genes (1):
- PTPRC (protein tyrosine phosphatase receptor type C): reported as CD45; experiment (PMID 32496556)

Cell type: Macrophage, Brain, Lung Cancer
Cell Ontology: CL:0000235
Papers: Nicotine promotes brain metastasis by polarizing microglia and suppressing innate immune function. The Journal of experimental medicine 2020 (PMID 32496556)
